mating-type region heterochromatin
Aspergillus nidulans FGSC A4, Gene Ontology annotations

Heterochromatic regions of the chromosome found at silenced mating-type loci.

Identifier: GO:0031934
Parent terms: is a heterochromatin
Aspect: cellular component
Evidence codes: IBA biological aspect of ancestor; IEA electronic annotation

Genes annotated directly (7):
- AN10449: is active in, IEA
- AN1226: is active in, IBA
- ANIA_02973 (DEAD/DEAH box helicase): located in, IEA
- ANIA_10089 (uncharacterized protein): is active in, IBA
- aof2 (putative lysine-specific histone demethylase Aof2): located in, IEA
- hdaA (histone deacetylase HDA1): is active in, IEA
- spt4 (transcription elongation factor SPT4): located in, IEA
